Relations of Homo sapiens FOXF2 in curated interaction databases, through Pathway Commons

FOXF2 interacts with ABL1 (IntAct) [PMID 17474147]; ADAM30 (IntAct/BioGRID) [PMID 28514442, 33961781]; AHCYL1 (BioGRID) [PMID 33961781]; AHCYL2 (BioGRID) [PMID 33961781]; ANTXR1 (IntAct/BioGRID) [PMID 26186194, 28514442, 33961781]; ATP7A (BioGRID) [PMID 33961781]; CBFB (BioGRID) [PMID 33961781]; CCNJL (IntAct/BioGRID) [PMID 26186194, 28514442]; CENPB (BioGRID) [PMID 33961781]; CPNE7 (BioGRID) [PMID 33961781]; CRYBA4 (IntAct/BioGRID) [PMID 28514442, 33961781]; CTBP2 (BioGRID) [PMID 33961781]; DNTTIP1 (BioGRID) [PMID 33961781]; DPP9 (BioGRID) [PMID 33961781]; ESRP2 (BioGRID) [PMID 33961781]; FAAP100 (BioGRID) [PMID 33961781]; FBLN5 (BioGRID) [PMID 33961781]; FOXF1 (BioGRID) [PMID 33961781]; FOXJ2 (IntAct/BioGRID) [PMID 25609649]; FYN (IntAct) [PMID 17474147]; GTF2B (BioGRID/HPRD) [PMID 9722567]; HNRNPCL2 (BioGRID) [PMID 33961781]; KLHL41 (BioGRID) [PMID 33961781]; LONP1 (BioGRID) [PMID 33961781]; LRP1 (IntAct/BioGRID) [PMID 28514442, 33961781].
FOXF2 interacts with MIER1 (BioGRID) [PMID 33961781]; MLST8 (IntAct/BioGRID) [PMID 26186194, 28514442]; N4BP2L2 (BioGRID) [PMID 33961781]; P4HA2 (IntAct/BioGRID) [PMID 28514442]; PKP2 (BioGRID) [PMID 33961781]; PLEKHG4 (BioGRID) [PMID 33961781]; POTEF (BioGRID) [PMID 33961781]; PPP2R2D (BioGRID) [PMID 33961781]; PRAME (BioGRID) [PMID 33961781]; PRG2 (IntAct/BioGRID) [PMID 26186194, 28514442, 33961781]; PROZ (IntAct/BioGRID) [PMID 28514442, 33961781]; PRPS1L1 (BioGRID) [PMID 33961781]; QKI (BioGRID) [PMID 33961781]; RUNX1 (BioGRID) [PMID 33961781]; SDF4 (IntAct/BioGRID) [PMID 26186194, 28514442, 33961781]; SPOP (BioGRID) [PMID 33961781]; SUPT4H1 (BioGRID) [PMID 33961781]; TBP (BioGRID/HPRD) [PMID 9722567]; TCAF2 (BioGRID) [PMID 33961781]; TCF7L2 (BioGRID) [PMID 33961781]; TDRD7 (BioGRID) [PMID 33961781]; THBS2 (IntAct/BioGRID) [PMID 28514442, 33961781]; TNIP2 (BioGRID) [PMID 27609421]; TOMM22 (BioGRID) [PMID 33961781]; TOMM40 (BioGRID) [PMID 33961781].
FOXF2 interacts with TRIM33 (BioGRID) [PMID 33961781]; TTC5 (BioGRID) [PMID 33961781]; TUBB8 (BioGRID) [PMID 33961781]; VWA8 (BioGRID) [PMID 33961781]; ZBTB20 (BioGRID) [PMID 33961781].